Set: body muscle cell(WBbt:0007810)
Species: Caenorhabditis elegans
Database: WormEnrichr library Anatomic Associations WormBase 2018
Set type: genes associated with an anatomical structure

Genes (559):
aak-2, aakb-1, aakg-3, aakg-4, aakg-5, abts-1, ace-1, acr-16, acr-2, acr-8, acs-20, act-4, acy-1, aex-2, ags-3, aldo-1, alg-1, alg-2, amph-1, anc-1, anmt-1, ant-1.1, ant-1.4, apx-1, aqp-8,
arf-1, arg-1, ari-1.1, arrd-15, asd-1, atx-3, B0207.5, bar-1, bath-42, bcat-1, bcl-7, bicd-1, bir-1, bkip-1, blmp-1, C01G6.4, C06G1.1, C17E4.2, C18B2.3, C29F5.1, C35E7.4, C41D11.3, C46G7.2, C46H11.6, cacn-1,
cah-4, casy-1, catp-6, cbpl-1, cca-1, ccch-1, ccpp-1, cct-2, cct-7, cdc-25.2, cdf-1, cdh-4, ced-1, ceh-12, ceh-13, ceh-18, ceh-24, ceh-32, ceh-85, cex-1, chup-1, ckk-1, cle-1, clh-2, clh-3,
clh-6, cln-3.1, cmk-1, cnb-1, cog-1, cpl-1, cpn-3, cri-2, csq-1, cth-2, ctn-1, cul-5, cwc-15, cwn-1, daf-14, daf-16, daf-19, daf-28, daf-9, dao-5, dct-1, ddl-1, ddo-3, ddr-1, dgn-1,
dhhc-10, dhhc-4, dhs-21, dhs-5, dig-1, dlc-3, dmd-10, dmd-7, dnj-1, dnj-27, dpy-22, dre-1, drl-1, drp-1, dsc-1, dsh-1, dyb-1, dyc-1, dyn-1, dys-1, eat-16, eat-6, ebax-1, efn-2, egl-13,
egl-15, egl-18, egl-2, egl-20, egl-36, egl-4, egl-5, egl-8, egrh-1, ehbp-1, elc-1, elp-1, elt-1, elt-6, emb-9, epi-1, ergi-2, ergi-3, etr-1, evl-20, exp-1, F08D12.7, F13B12.1, F37H8.5, F41C3.2,
F41E7.6, F44B9.2, F55C7.2, far-2, fbxa-64, fbxl-4, fhod-1, fkh-2, fli-1, fln-1, folt-1, fox-1, fozi-1, frpr-18, frpr-4, gap-2, gap-3, gar-3, gas-1, gei-8, gem-1, gid-8, glb-10, glb-12, glb-14,
glb-20, glb-26, glo-4, gly-18, gly-19, goa-1, gon-1, gon-14, gop-1, gpa-14, gpa-16, gpa-2, gpb-2, grk-2, gsa-1, gsp-4, gsr-1, hbl-1, hgo-1, hil-1, hlh-1, hlh-11, hlh-2, hlh-29, hlh-8,
hmbx-1, hmg-20, hmgr-1, hpk-1, hrpc-1, hsp-16.1, hsp-16.2, hsp-16.41, hsp-16.48, hsp-3, hsp-4, hst-3.1, ife-4, iglr-2, ikke-1, ins-1, ins-15, ins-17, ins-21, ins-22, ins-23, ins-27, ins-3, ins-4, ins-7,
ins-8, inx-10, inx-14, inx-22, inx-3, inx-5, inx-8, inx-9, irk-1, islo-1, itr-1, itx-1, jph-1, jud-4, K09A9.6, K12H6.12, kal-1, kcc-2, kcnl-2, kin-10, kin-18, kin-29, kin-32, ldb-1, let-2,
let-381, let-60, lev-11, lgc-34, lgc-35, lgc-55, lgg-1, lim-8, lim-9, lin-12, lin-29, lin-39, lin-66, lpin-1, lsm-6, lst-4, M60.6, mab-10, madd-2, madd-3, magi-1, mak-1, mau-2, mec-1, mec-6,
mett-10, mfap-1, mif-2, mif-3, mig-14, mig-38, mig-6, mir-67, miro-1, miz-1, mlc-1, mlc-2, mlc-3, mlp-1, mls-1, mnk-1, molo-1, mps-2, mps-4, mpz-1, mrp-5, mrpl-18, mtm-1, mua-3, myo-3,
nab-1, nape-1, nape-2, nas-32, nas-39, nca-2, ncr-1, ncr-2, ncs-4, ncx-2, ndx-1, nfi-1, nhr-154, nhr-18, nhr-206, nhr-207, nhr-208, nhr-22, nhr-40, nhr-76, nid-1, nkb-1, nkcc-1, nlp-9, nmr-1,
nono-1, npr-16, nra-2, nra-4, nssp-84, nstp-4, ntr-2, nucb-1, nud-2, num-1, numr-1, numr-2, oga-1, oig-3, orai-1, ost-1, pad-2, pal-1, paqr-1, paqr-2, paqr-3, par-3, pas-5, pat-10, pat-3,
pat-4, pat-6, pcm-1, pcs-1, pdhk-2, pdi-6, pept-2, pes-1, pfd-1, pfd-3, pfd-5, pfd-6, pha-1, pha-4, pho-14, pitr-1, pkc-3, pkn-1, plc-3, plr-1, plx-1, pnc-1, ppfr-1, ppk-1, ppk-3,
prdx-2, prmt-1, ptl-1, puf-9, pxn-1, pxn-2, R02E4.1, R07E5.7, R09A8.5, R12E2.11, R12E2.7, rab-14, rab-6.2, rabi-1, rbc-1, rcan-1, rep-1, rev-1, rgs-2, rig-6, rin-1, rnf-121, rsbp-1, rsu-1, rtfo-1,
sca-1, scav-3, scpl-1, seb-2, sem-2, ser-1, ser-2, ser-4, ser-5, ser-7, set-17, set-18, sgca-1, sgcb-1, shc-1, shl-1, skat-1, skp-1, skr-5, slc-5A12, slo-1, slo-2, slt-1, smf-2, smim-14,
smn-1, smo-1, smp-1, sms-1, snap-29, snf-11, snf-6, snr-5, snx-1, sod-3, somi-1, sph-1, sra-13, sri-19, srp-2, stim-1, stn-1, stn-2, sulp-7, sup-10, sup-18, sup-9, syg-1, syg-2, T01H3.3,
T03G6.3, T04A6.1, T10B11.6, T12D8.9, T14B1.1, T22C1.6, T28B8.1, tag-30, tag-348, tax-6, tba-9, tbb-4, tbc-2, tbh-1, tdc-1, ten-1, tmem-184, tmie-1, tni-1, tni-3, tns-1, tomm-40, tor-1, trp-1, trx-2,
try-5, tsp-17, twf-2, twk-1, tyr-2, tyra-3, ubc-25, ubq-2, ufm-1, ugt-29, uig-1, unc-1, unc-103, unc-108, unc-112, unc-120, unc-130, unc-15, unc-22, unc-27, unc-29, unc-31, unc-32, unc-36, unc-38,
unc-40, unc-43, unc-44, unc-45, unc-49, unc-50, unc-52, unc-53, unc-54, unc-55, unc-60, unc-62, unc-63, unc-64, unc-68, unc-7, unc-71, unc-73, unc-80, unc-87, unc-89, unc-9, unc-93, unc-94, unc-95,
unc-97, unc-98, usp-46, utx-1, vab-1, vab-23, vang-1, ver-1, ver-3, vpr-1, vps-13A, vps-18, vps-2, vps-22, vps-25, vps-36, W05F2.4, W06H8.6, W09C5.1, wdr-5.1, wrt-5, wwp-1, xnp-1, yap-1, yop-1,
zag-1, zfh-2, zfp-2, zig-12, zig-6, zig-7, ZK795.3, ZK829.7, zmp-2
